Organism: Xenopus laevis
Source: Gene Ontology annotations
Aspect: biological process
Evidence codes: IEA electronic annotation

Genes annotated directly (2):
- bmp7.L (bone morphogenetic protein 7, gene 1 L homeolog): acts upstream of or within, IEA
- bmp7.S (bone morphogenetic protein 7, gene 1 S homeolog): acts upstream of or within, IEA

Further genes annotated to more specific terms (4):
- fgf1.L (fibroblast growth factor 1 L homeolog)
- gdnf.L (glial cell derived neurotrophic factor L homeolog)
- lhx1.L (LIM homeobox 1 L homeolog)
- tcf21.L (transcription factor 21 L homeolog)

GO term: mesonephros development
The process whose specific outcome is the progression of the mesonephros over time, from its formation to the mature structure. In mammals, the mesonephros is the second of the three embryonic kidneys to be established and exists only transiently. In lower vertebrates such as fish and amphibia, the mesonephros will form the mature kidney.
Identifier: GO:0001823
Synonyms: Wolffian body development
Parent terms: is a kidney development
Child terms with annotated genes: mesonephric epithelium development (4)
